familial lipoprotein lipase deficiency
Drosophila melanogaster, Alliance of Genome Resources disease annotations

A familial hyperlipemia characterized by a deficiency of the enzyme lipoprotein lipase and the subsequent build up of chylomicrons and increased plasma concentration of triglycerides.

Identifier: DOID:14118
Synonyms: Burger Grutz Syndrome; Burger-Grutz syndromes; C-II Anapolipoproteinemia; C-II anapolipoproteinemias; Essential Familial Hyperlipemia; essential familial hyperlipemias
Parent terms: is a autosomal recessive disease; is a familial chylomicronemia syndrome; is a Hyperlipoproteinemias
Evidence codes: IEA electronic annotation

Associated genes (9):
- CG10116 (uncharacterized protein): implicated via orthology, IEA based on LPL (Hsa), Lpl (Mmu)
- CG10163 (uncharacterized protein): implicated via orthology, IEA based on LPL (Hsa), Lpl (Mmu)
- CG13282 (uncharacterized protein): implicated via orthology, IEA based on LPL (Hsa), Lpl (Mmu)
- CG18258 (uncharacterized protein): implicated via orthology, IEA based on LPL (Hsa), Lpl (Mmu)
- CG18641 (uncharacterized protein): implicated via orthology, IEA based on LPL (Hsa), Lpl (Mmu)
- CG34448 (uncharacterized protein): implicated via orthology, IEA based on LPL (Hsa)
- CG5162 (uncharacterized protein): implicated via orthology, IEA based on LPL (Hsa), Lpl (Mmu)
- CG5665 (uncharacterized protein): implicated via orthology, IEA based on LPL (Hsa), Lpl (Mmu)
- CG6431 (uncharacterized protein): implicated via orthology, IEA based on LPL (Hsa), Lpl (Mmu)
